bisindolylmaleimide IX TTD 00002468
Homo sapiens, Enrichr library DSigDB

Set type: genes related to a drug: targets, kinase assay hits, perturbation signatures and literature links
Resource: http://tanlab.ucdenver.edu/DSigDB/DSigDBv1.0/

Genes (21):
- POLI (DNA polymerase iota)
- SIRT1 (sirtuin 1)
- MAPK1 (mitogen-activated protein kinase 1)
- GSK3B (glycogen synthase kinase 3 beta)
- RPS6KB1 (ribosomal protein S6 kinase B1)
- STK33 (serine/threonine kinase 33)
- LCK (LCK proto-oncogene, Src family tyrosine kinase)
- MAPK12 (mitogen-activated protein kinase 12)
- SMAD3 (SMAD family member 3)
- MAPK8 (mitogen-activated protein kinase 8)
- AKT3 (AKT serine/threonine kinase 3)
- SIRT2 (sirtuin 2)
- MAPK11 (mitogen-activated protein kinase 11)
- MAPT (microtubule associated protein tau)
- MAPK14 (mitogen-activated protein kinase 14)
- AKT2 (AKT serine/threonine kinase 2)
- TDP1 (tyrosyl-DNA phosphodiesterase 1)
- ROCK1 (Rho associated coiled-coil containing protein kinase 1)
- AKT1 (AKT serine/threonine kinase 1)
- EHMT2 (euchromatic histone lysine methyltransferase 2)
- PRKCA (protein kinase C alpha)
